ZNF697 (zinc finger protein 697)
Homo sapiens, ChEA3 tissue library, liver

Content: genes co-expressed with the factor in samples of this tissue

Co-expressed genes (300):
PPP2CB, TSHZ3, VIM, CBARP, ITGB1, UTP3, CORO2B, FGF2, IL11, DDR2, ACVR1, TWIST2, SFRP1, RAI14, IFFO2, DZIP1, ADAM19, ZSWIM6, CD44, FOXF1, SNX30, SKI, PURB, ASB1, PRNP,
DIRAS1, SYNCRIP, TRAM2, RND3, RTN4, KCNK2, KIRREL1, PANX1, GPR176, ZEB1, SPRED1, MCL1, LUZP1, LPAR1, CALU, DLC1, CAVIN4, PCDHGA11, APCDD1L, STC2, RHOQ, RP11-404P21.8, CHN1, NCS1, FERMT2,
SMAD3, CAMK1G, HIC1, HBEGF, SMIM13, LGALS1, FN1, TPM2, PARVA, CDH13, CLIP3, FOXD1, KPNA4, YWHAG, ZBTB2, PHF13, ACTN1, PCDHGB7, RGMB, FAM168B, PAPPA, PALM2AKAP2, CNTNAP1, SH2B3, HMGN2P3,
SOCS6, PCDHGA12, PALLD, TSPYL5, PAFAH1B1, RASSF8, TMX2P1, SPRY4, AK5, TSLIG3A, COL6A3, CAMSAP2, TPM4, RAB23, CLIC4, PTPN1, VEGFC, SH3PXD2B, MAPK6, STC1, LATS2, GREM1, GLI2, MICAL2, TRIO,
MAP4, ZNF560, ZNF354C, DACT1, FOXL1, SV2A, ANO4, AKAP11, CKAP4, TBX2, NAV1, ETF1, BMPR2, FJX1, KCTD9, HDLBP, ABL1, WNT5B, PIANP, RAB3GAP1, CEND1, DNAJB5, POPDC1, RRAGC, GNB1,
RBFOX2, B4GALT5, PRDM8, FRMD6, TNFRSF10D, ITGA2, TUBB, ZFP91, NUDT11, HOMER1, SAMD8, MAP1B, BTBD1, HMGA1P1, ITPRIP, GJA3, MTCL3, TSLIG3B, MYH9, GNG12, SLC38A2, SHANK1, LCE2A, EXT1, WLS,
TMEM35A, CHRM2, WDR26, TAGLN3, UBTD2, PDGFRA, GZF1, GNA13, CUL3, SEPTIN10, PHLDA1, COL6A1, DENND5A, UBP1, KLF7, SOCS5, ACTR2, INA, CTB-14A14.2, FMN2, PPP3R1, CLMP, MARCHF4, SYT11, CRK,
MMP2, RP11-466G12.2, PXDN, DIXDC1, FOXC2, RTL6, JOSD1, KIF1B, PDCD6IP, FEM1C, S1PR3, FKTN, ETV3, CACNG7, EPHB2, ZMAT3, HAS2, RP11-82H13.2, NT5E, LRRC8C, ALDH1L2, SDC4, OTUD4, CSDC2, MXRA7,
SLC4A7, TRPC1, LAYN, FEM1B, TTL, STK38L, NR4A3, NOTCH2, PRKD3, TMX3, BPNT2, RANBP9, TCEAL7, HOXA5, PGAP1, ZFP69B, MMP14, EFEMP2, MAK16, RGS20, SEMA7A, DNAJC18, RAD23B, SERPINB8, TBX5,
UCHL1, NACAD, HRH1, SH2D5, G3BP2, USP22, DKK3, SGCB, TNPO1, GLT8D2, EIF2AK4, LRP11, FBXO11, ADAMTSL1, UBE2Z, RP11-177C12.1, TIMP2, ADAM17, ULBP3, AC008522.1, SCARF2, SMG6, WDR47, SNX18, HECTD2,
POLR3D, SNAI1, TMEM200A, FAP, FBXO10, NAF1, P4HA3, NID2, TMEM263, NGF, EDIL3, SYDE1, TAGLN, CEMIP2, NUAK1, QKI, NECTIN3, RTL5, CSDE1, COL6A2, TMEM121B, ANGPTL2, PCDH18, RPL41P2, ZBTB21,
CAMSAP1, ULBP1, COPB1, TMTC1, ECE1, TPBG, ZNF469, ARCN1, TIPARP, CERK, NCKAP1, ARMC9, MEX3B, INHBA, SNIP1, NID1, ANTXR2, TCF12, NLGN4Y, WDFY1, ARSJ, UQCRFS1P2, HMGN2P31, POPDC3, MRAS
